PCBP2-OT1 (Homo sapiens): relations recorded in curated interaction databases

PCBP2-OT1 interacts with BMI1 (BioGRID) [PMID 27154519]; RING1 (BioGRID) [PMID 27154519]; RNF2 (BioGRID) [PMID 27154519].